Organism: Aspergillus nidulans FGSC A4
Source: Gene Ontology annotations
Aspect: biological process
Evidence codes: IBA biological aspect of ancestor; IEA electronic annotation

Genes annotated directly: involved in, IEA (9):
- ANIA_02141 (protein nimU)
- ANIA_01906 (putative transcription factor Rap1)
- ANIA_10771 (L-threonylcarbamoyladenylate synthase)
- ANIA_01237 (recombinase RAD51)
- ANIA_08205 (uncharacterized protein)
- ANIA_03753 (telomerase reverse transcriptase)
- ANIA_00808 (Set1-mediated histone H3-K4 methylation subunit Swd1)
- bimG
- ANIA_03619 (MRX complex DNA-binding subunit)

Genes annotated directly: involved in, IBA (6):
- ANIA_00437 (putative DNA repair protein)
- ANIA_01660
- ANIA_06905 (putative RING finger domain protein)
- atrA (protein kinase MEC1)
- radC
- tel1

Genes annotated directly: involved in, IBA; IEA (5):
ku80, pif1, ANIA_00556, ku70, ANIA_06616

Further genes annotated to more specific terms (5):
ANIA_08724, ANIA_07423, ANIA_00153, ANIA_10712, ANIA_04797

GO term: telomere maintenance
Any process that contributes to the maintenance of proper telomeric length and structure by affecting and monitoring the activity of telomeric proteins, the length of telomeric DNA and the replication and repair of the DNA. These processes includes those that shorten, lengthen, replicate and repair the telomeric DNA sequences.
Identifier: GO:0000723
Parent terms: is a DNA metabolic process; is a telomere organization
Child terms with annotated genes: telomere maintenance via recombination (2); telomere maintenance via telomere lengthening (8); telomere capping (2); telomere maintenance in response to DNA damage (1)
